Organism: Homo sapiens
Source: CellMarker 2.0
Tissue: Brain
Condition: Glioblastoma

Marker genes (1):
- LGR5 (leucine rich repeat containing G protein-coupled receptor 5): experiment (PMID 30357839)

Cell type: Epithelial stem cell, Brain, Glioblastoma
Cell Ontology: CL:0000034
Papers: LGR5 promotes tumorigenicity and invasion of glioblastoma stem-like cells and is a potential therapeutic target for a subset of glioblastoma patients. The Journal of pathology 2019 (PMID 30357839)
